Relations of Homo sapiens GGN in MSigDB transcription factor motif sets, through Pathway Commons

GGN has its expression controlled by ARNT; ATF4; DDIT3; ETS1; ETS2; GTF2A1; GTF2A2; HNF4A; JUN; LEF1; MAX; MAZ; MYC; MYOD1; MYOG; NFE2; PAX4; PAX8; PPARA; RFX1; SP1; SREBF1; SRF; TCF3; ZEB1.